Organism: Homo sapiens
Source: DSigDB
Evidence: ChEMBL activity

Targets (1):
- KAT2A (lysine acetyltransferase 2A): Potency 28183.8 nM

Compound: hyperforin
